Organism: Caenorhabditis elegans
Source: Alliance of Genome Resources curated wild-type expression (part 4 of 18)
Further genes annotated only to more specific terms: 1231

Genes expressed here, continued:
- pps-1: (L4 larva Ce, in situ reporter) PMID:16497669; (L2 larva Ce, in situ reporter) PMID:16497669; 7 more
- tln-1: (embryo Ce, immunohistochemistry) PMID:28135265; (Nematoda Life Stage, in situ reporter) PMID:28135265; 1 more
- fmo-1: (larva Ce, in situ reporter) PMID:15338614; (adult Ce, in situ reporter) PMID:15338614
- ced-12: (Nematoda Life Stage, in situ reporter) PMID:22807685; (larva Ce, in situ reporter) PMID:15338614; 1 more
- unc-89: (Nematoda Life Stage, immunohistochemistry) PMID:19244614; (Nematoda Life Stage, immunohistochemistry) PMID:8603916; 3 more
- let-60: (Nematoda Life Stage, expression assay) PMID:37692087; (embryo Ce, in situ reporter) PMID:16254074; 12 more
- sel-5: (Nematoda Life Stage, in situ reporter) PMID:10581273; (adult Ce, in situ reporter) PMID:15338614
- lron-4 (eLRR (extracellular Leucine-Rich Repeat) ONly): (Nematoda Life Stage, in situ reporter) PMID:16049479
- ceh-49: (L4 larva Ce, in situ reporter) PMID:17244357; (embryo Ce, in situ reporter) PMID:17244357; 4 more
- neg-1: (Nematoda Life Stage, in situ reporter) PMID:26096734
- ifd-1: (fully-elongated embryo Ce, in situ reporter) PMID:15540462; (L1 larva Ce, in situ reporter) PMID:15540462; 4 more
- clec-5: (adult Ce, in situ reporter) PMID:15338614; (larva Ce, in situ reporter) PMID:15338614
- misc-1: (L3 larva Ce, in situ reporter) PMID:21448454; (L4 larva Ce, in situ reporter) PMID:21448454; 5 more
- egg-1 (LDL receptor repeat-containing protein egg-1): (Nematoda Life Stage, in situ reporter) PMID:16360684
- haly-1: (adult Ce, in situ reporter) PMID:15338614; (larva Ce, in situ reporter) PMID:15338614
- bir-1: (embryo Ce, in situ reporter) PMID:12084813; (all stages Ce, western) PMID:10983970; 9 more
- W04B5.5: (larva Ce, in situ reporter) PMID:15338614; (adult Ce, in situ reporter) PMID:15338614
- cbs-1: (L4 larva Ce, in situ reporter) PMID:22240119; (L1 larva Ce, in situ reporter) PMID:22240119; 6 more
- cpr-1: (L4 larva Ce, RNA in situ); (L3 larva Ce, in situ reporter) PMID:9761670; 14 more
- rme-1: (Nematoda Life Stage, in situ reporter) PMID:17704769; (all stages Ce, immunohistochemistry) PMID:11389442; 4 more
- nca-2: (larva Ce, in situ reporter) PMID:15338614; (adult Ce, in situ reporter) PMID:15338614; 1 more
- R144.10: (larva Ce, in situ reporter) PMID:15338614; (adult Ce, in situ reporter) PMID:15338614
- fkh-5: (gastrulating embryo Ce, in situ reporter) PMID:12568714; (L1 larva Ce, in situ reporter) PMID:12568714; 2 more
- myo-2: (adult Ce, immunohistochemistry) PMID:3320053; (embryo Ce, immunohistochemistry) PMID:3320053; 5 more
- srt-36: (larva Ce, in situ reporter) PMID:15338614
- tbc-11: (adult Ce, in situ reporter) PMID:15338614; (larva Ce, in situ reporter) PMID:15338614
- sup-18 (Iodotyrosine dehalogenase 1 homolog): (Nematoda Life Stage, in situ reporter) PMID:24586202
- egl-5: (Nematoda Life Stage, immunohistochemistry) PMID:10049576; (L4 larva Ce, in situ reporter) PMID:17244357; 21 more
- mir-51: (embryo Ce, RT-PCR) PMID:23599497; (L3 larva Ce, northern) PMID:12672692; 22 more
- npp-4: (larva Ce, in situ reporter) PMID:15338614; (adult Ce, in situ reporter) PMID:15338614
- dyf-3: (Nematoda Life Stage, in situ reporter) PMID:15936258; (Nematoda Life Stage, in situ reporter) PMID:15713455; 2 more
- pgl-1: (L2 larva Ce, immunohistochemistry) PMID:15238518; (L1 larva Ce, immunohistochemistry) PMID:15238518; 11 more
- puf-5: (adult Ce, immunohistochemistry) PMID:17234175; (Nematoda Life Stage, expression assay) PMID:28576864; 4 more
- ins-9: (L1-L2 lethargus Ce, in situ reporter) PMID:25128585; (L3 larva Ce, in situ reporter) PMID:11274053; 4 more
- elli-1: (Nematoda Life Stage, expression assay) PMID:28182654
- hsp-16.41: (Nematoda Life Stage, in situ reporter) PMID:22972192; (postembryonic Ce, in situ reporter) PMID:1550963; 4 more
- gpa-16: (blastula embryo Ce, RNA in situ) PMID:12702662; (Nematoda Life Stage, immunohistochemistry) PMID:16162648; 1 more
- vpat-1: (larva Ce, in situ reporter) PMID:15338614; (adult Ce, in situ reporter) PMID:15338614
- rft-2: (adult Ce, RT-PCR) PMID:25963255; (larva Ce, RT-PCR) PMID:25963255
- srab-20: (adult Ce, in situ reporter) PMID:15338614; (larva Ce, in situ reporter) PMID:15338614
- gipc-1: (adult Ce, in situ reporter) PMID:15338614; (larva Ce, in situ reporter) PMID:15338614
- stha-3 (Conserved secreted protein): (adult Ce, RNA in situ) PMID:16854972; (embryo Ce, RNA in situ) PMID:16854972
- nhr-180: (L4 larva Ce, in situ reporter) PMID:17244357; (embryo Ce, in situ reporter) PMID:17244357; 4 more
- flh-2 (FLYWCH transcription factor 2): (L3 larva Ce, in situ reporter) PMID:18794349; (adult Ce, in situ reporter) PMID:18794349; 12 more
- hex-4: (embryo Ce, in situ reporter) PMID:17636254; (L1 larva Ce, in situ reporter) PMID:17636254
- src-1: (Nematoda Life Stage, expression assay) PMID:32513699
- M05D6.5: (Nematoda Life Stage, in situ reporter) PMID:21611156
- epg-6: (larva Ce, in situ reporter) PMID:15338614; (adult Ce, in situ reporter) PMID:15338614; 1 more
- rga-6: (adult Ce, in situ reporter) PMID:15338614; (larva Ce, in situ reporter) PMID:15338614
- nifk-1 (RRM domain-containing protein): (adult Ce, in situ reporter) PMID:15338614; (larva Ce, in situ reporter) PMID:15338614
- gldi-9: (Nematoda Life Stage, in situ reporter) PMID:21611156
- coq-8 (Atypical kinase coq-8, mitochondrial): (L3 larva Ce, in situ reporter) PMID:16412698; (L1 larva Ce, in situ reporter) PMID:16412698; 4 more
- asah-2: (L3 larva Ce, western) PMID:11955608; (L1 larva Ce, northern) PMID:11955608; 10 more
- prp-19 (Pre-mRNA-processing factor 19): (larva Ce, in situ reporter) PMID:15338614; (adult Ce, in situ reporter) PMID:15338614
- C07H6.2: (adult Ce, in situ reporter) PMID:15338614; (larva Ce, in situ reporter) PMID:15338614
- inpp-5K: (Nematoda Life Stage, in situ reporter) PMID:19781942; (Nematoda Life Stage, in situ reporter) PMID:30087126
- nhr-183: (L2 larva Ce, in situ reporter) PMID:17244357; (adult Ce, in situ reporter) PMID:17244357; 4 more
- tgn-38: (Nematoda Life Stage, in situ reporter) PMID:28053230
- txt-5 (EGF-like domain-containing protein): (larva Ce, in situ reporter) PMID:15338614; (adult Ce, in situ reporter) PMID:15338614
- sel-12: (Nematoda Life Stage, in situ reporter) PMID:9716525; (Nematoda Life Stage, in situ reporter) PMID:38607730; 1 more
- cul-3: (all stages Ce, northern) PMID:8681378; (larva Ce, in situ reporter) PMID:15338614; 1 more
- rfgp-2: (larva Ce, in situ reporter) PMID:15338614
- C10G8.8: (larva Ce, in situ reporter) PMID:15338614; (adult Ce, in situ reporter) PMID:15338614
- hlb-1: (adult Ce, in situ reporter) PMID:11997343; (L3 larva Ce, in situ reporter) PMID:11997343; 3 more
- srv-1: (adult Ce, in situ reporter) PMID:15338614; (larva Ce, in situ reporter) PMID:15338614
- B0272.3 (putative 3-hydroxyacyl-CoA dehydrogenase B0272.3): (adult Ce, RNA in situ) PMID:7581456; (L4 larva Ce, RNA in situ) PMID:7581456; 5 more
- mir-255: (L4 larva Ce, RT-PCR) PMID:23599497; (L2 larva Ce, RT-PCR) PMID:23599497; 11 more
- tkr-3: (larva Ce, in situ reporter) PMID:15338614; (adult Ce, in situ reporter) PMID:15338614
- flp-4: (Nematoda Life Stage, immunohistochemistry) PMID:12657671; (all stages Ce, RT-PCR) PMID:9685599
- mfsd-8.1: (larva Ce, in situ reporter) PMID:15338614; (adult Ce, in situ reporter) PMID:15338614
- taf-5: (Nematoda Life Stage, in situ reporter) PMID:16049479; (adult Ce, in situ reporter) PMID:15338614; 1 more
- Y50D7A.8 (PDZ domain-containing protein): (adult Ce, in situ reporter) PMID:15338614; (larva Ce, in situ reporter) PMID:15338614
- emb-4: (Nematoda Life Stage, immunohistochemistry) PMID:28787592; (Nematoda Life Stage, in situ reporter) PMID:17030954
- tps-2: (adult Ce, in situ reporter) PMID:15338614; (larva Ce, in situ reporter) PMID:15338614
- W09B7.2: (Nematoda Life Stage, in situ reporter) PMID:20430011
- mir-59: (L1 larva Ce, northern) PMID:18981266; (L2 larva Ce, in situ reporter) PMID:18981266; 15 more
- gei-8: (L2 larva Ce, in situ reporter) PMID:23484030; (3-fold embryo Ce, in situ reporter) PMID:23484030; 15 more
- grp-1: (Nematoda Life Stage, in situ reporter) PMID:25053664; (larva Ce, in situ reporter) PMID:15338614; 2 more
- T22D1.3: (larva Ce, in situ reporter) PMID:15338614; (adult Ce, in situ reporter) PMID:15338614
- nphp-2: (L2 larva Ce, in situ reporter) PMID:22393243; (Nematoda Life Stage, in situ reporter) PMID:22393243; 6 more
- ram-5 (ZP domain-containing protein): (L4 larva Ce, in situ reporter) PMID:10899109; (adult Ce, in situ reporter) PMID:10899109
- mir-242: (fully-elongated embryo Ce, in situ reporter) PMID:18981266; (embryo Ce, northern) PMID:12672692; 16 more
- gpa-1: (adult Ce, in situ reporter) PMID:10197987
- C16C10.1: (larva Ce, in situ reporter) PMID:15338614; (adult Ce, in situ reporter) PMID:15338614
- fbp-1: (adult Ce, in situ reporter) PMID:15338614; (larva Ce, in situ reporter) PMID:15338614
- ceh-100: (L3 larva Ce, in situ reporter) PMID:17244357; (embryo Ce, in situ reporter) PMID:17244357; 4 more
- smim-14 (Small integral membrane protein 14): (adult Ce, in situ reporter) PMID:24098140; (embryo Ce, in situ reporter) PMID:24098140; 1 more
- sacy-1: (Nematoda Life Stage, in situ reporter) PMID:22887816; (Nematoda Life Stage, in situ reporter) PMID:27153157
- srbc-66 (Serpentine Receptor, class BC (Class B-like)): (Nematoda Life Stage, in situ reporter) PMID:19797623
- vhp-1 (Tyrosine-protein phosphatase vhp-1;protein-tyrosine-phosphatase): (adult Ce, in situ reporter) PMID:15116070; (L2 larva Ce, in situ reporter) PMID:15116070; 4 more
- nhr-84: (Nematoda Life Stage, in situ reporter) PMID:22901814
- lec-2: (Nematoda Life Stage, in situ reporter) PMID:21611156
- inx-8: (3-fold embryo Ce, in situ reporter) PMID:19621339; (2-fold embryo Ce, in situ reporter) PMID:19621339; 5 more
- tbx-37: (L3 larva Ce, in situ reporter) PMID:17244357; (L2 larva Ce, in situ reporter) PMID:17244357; 3 more
- ddx-17: (larva Ce, in situ reporter) PMID:15338614; (adult Ce, in situ reporter) PMID:15338614; 1 more
- tom-1: (Nematoda Life Stage, in situ reporter) PMID:16880125; (Nematoda Life Stage, in situ reporter) PMID:16103915
- npax-1: (fully-elongated embryo Ce, in situ reporter) PMID:17244357; (L4 larva Ce, in situ reporter) PMID:17244357; 4 more
- wago-1: (Nematoda Life Stage, expression assay) PMID:36790166; (Nematoda Life Stage, in situ reporter) PMID:19800275
- srg-36: (Nematoda Life Stage, in situ reporter) PMID:27906968; (Nematoda Life Stage, in situ reporter) PMID:23482491; 2 more
- mir-238: (L2 larva Ce, RT-PCR) PMID:23599497; (embryo Ce, RT-PCR) PMID:23599497; 23 more
- lin-48: (adult Ce, in situ reporter) PMID:17244357; (fully-elongated embryo Ce, in situ reporter) PMID:17244357; 5 more
- cyn-16: (Nematoda Life Stage, in situ reporter) PMID:11847225; (dauer larva Ce, in situ reporter) PMID:11847225; 5 more
- cpl-1 (Cathepsin L-like): (Nematoda Life Stage, in situ reporter) PMID:24829385; (L2 larva Ce, in situ reporter) PMID:11707440; 27 more
- csp-3: (L4 larva Ce, in situ reporter) PMID:18776901; (L1 larva Ce, in situ reporter) PMID:18776901; 5 more
- crp-1: (Nematoda Life Stage, expression assay) PMID:15659649
- glna-1: (adult Ce, in situ reporter) PMID:11997343; (L2 larva Ce, in situ reporter) PMID:11997343; 4 more
- F54D5.3: (L4 larva Ce, RT-PCR) PMID:15826643
- dhhc-12: (adult Ce, in situ reporter) PMID:17244357; (L2 larva Ce, in situ reporter) PMID:17244357; 4 more
- larp-1: (Nematoda Life Stage, immunohistochemistry) PMID:18515547; (larva Ce, in situ reporter) PMID:15338614; 1 more
- ddr-1: (adult Ce, in situ reporter) PMID:23147028; (3-fold embryo Ce, in situ reporter) PMID:23147028; 7 more
- exo-3: (newly molted young adult hermaphrodite Ce, RT-PCR) PMID:30425296; (adult Ce, RT-PCR) PMID:30425296
- flp-20: (Nematoda Life Stage, immunohistochemistry) PMID:12657671
- tag-250: (L2 larva Ce, in situ reporter) PMID:11997343; (L3 larva Ce, in situ reporter) PMID:11997343; 4 more
- lin-13: (L3 larva Ce, in situ reporter) PMID:10880475; (all stages Ce, in situ reporter) PMID:10880475; 6 more
- lias-1: (larva Ce, in situ reporter) PMID:15338614; (adult Ce, in situ reporter) PMID:15338614
- chtl-1: (adult Ce, RNA in situ) PMID:16854972
- lat-1: (embryo Ce, in situ reporter) PMID:19853563; (embryo Ce, in situ reporter) PMID:15338614; 14 more
- grd-13: (L3 larva Ce, in situ reporter) PMID:17076889; (L4 larva Ce, in situ reporter) PMID:17076889; 5 more
- sre-56: (adult Ce, in situ reporter) PMID:15338614
- uggt-2: (embryo Ce, RT-PCR) PMID:22073243; (adult Ce, RT-PCR) PMID:22073243; 4 more
- grd-12: (L3 larva Ce, in situ reporter) PMID:17076889; (adult Ce, in situ reporter) PMID:15338614; 5 more
- endu-1: (L1 larva Ce, in situ reporter) PMID:17244357; (L3 larva Ce, in situ reporter) PMID:17244357; 4 more
- ergi-1: (adult Ce, in situ reporter) PMID:15338614; (larva Ce, in situ reporter) PMID:15338614
- flp-16: (Nematoda Life Stage, immunohistochemistry) PMID:12657671
- ogdh-2: (larva Ce, in situ reporter) PMID:15338614; (adult Ce, in situ reporter) PMID:15338614
- hsp-70: (larva Ce, in situ reporter) PMID:15338614; (adult Ce, in situ reporter) PMID:15338614
- dhs-23: (adult Ce, in situ reporter) PMID:15338614; (adult Ce, in situ reporter) PMID:17499272; 5 more
- rol-6: (dauer larva Ce, northern) PMID:8174767; (L2 larva Ce, northern) PMID:8174767; 8 more
- rgl-1: (larva Ce, in situ reporter) PMID:15338614; (adult Ce, in situ reporter) PMID:15338614
- anat-1: (larva Ce, in situ reporter) PMID:15338614; (adult Ce, in situ reporter) PMID:15338614
- ddo-3: (L3 larva Ce, in situ reporter) PMID:22393259; (Nematoda Life Stage, in situ reporter) PMID:30387556; 4 more
- kdp-1 (KASH (Klarsicht/ANC-1/Syne Homology) Domain Protein): (Nematoda Life Stage, immunohistochemistry) PMID:19638405; (Nematoda Life Stage, in situ reporter) PMID:19638405; 1 more
- mis-12: (Nematoda Life Stage, in situ reporter) PMID:15371340
- sre-11: (adult Ce, in situ reporter) PMID:15338614; (larva Ce, in situ reporter) PMID:15338614
- sre-18 (Serpentine Receptor, class E (Epsilon)): (adult Ce, in situ reporter) PMID:15338614; (larva Ce, in situ reporter) PMID:15338614
- zip-5: (elongating embryo Ce, in situ reporter) PMID:17244357; (L3 larva Ce, in situ reporter) PMID:17244357; 5 more
- sgca-1: (L4 larva Ce, in situ reporter) PMID:17848203; (L2 larva Ce, in situ reporter) PMID:17848203; 4 more
- col-16: (adult Ce, expression assay) PMID:2983191; (L4 larva Ce, expression assay) PMID:2983191
- lir-1: (fully-elongated embryo Ce, in situ reporter) PMID:10224256; (embryo Ce, RNA in situ) PMID:10224256; 3 more
- gpa-14: (adult Ce, in situ reporter) PMID:11997343; (L4 larva Ce, in situ reporter) PMID:11997343
- gex-5: (adult Ce, in situ reporter) PMID:15338614; (larva Ce, in situ reporter) PMID:15338614
- ZK856.11: (Nematoda Life Stage, in situ reporter) PMID:21611156
- srxa-2: (larva Ce, in situ reporter) PMID:15338614
- sdn-1: (8-cell embryo Ce, in situ reporter) PMID:25344071; (Nematoda Life Stage, in situ reporter) PMID:25344071; 1 more
- gfat-1: (larva Ce, in situ reporter) PMID:15338614; (adult Ce, in situ reporter) PMID:15338614
- stdh-4 (Putative steroid dehydrogenase 4;Steroid dehydrogenase): (larva Ce, in situ reporter) PMID:15338614; (adult Ce, in situ reporter) PMID:15338614
- ain-2: (embryo Ce, in situ reporter) PMID:27935964; (embryo Ce, in situ reporter) PMID:23619095
- smcl-1: (Nematoda Life Stage, in situ reporter) PMID:28301465
- T12D8.9: (adult Ce, in situ reporter) PMID:17848203; (L4 larva Ce, in situ reporter) PMID:17848203; 3 more
- efhc-1: (Nematoda Life Stage, in situ reporter) PMID:30810526; (Nematoda Life Stage, in situ reporter) PMID:27193298
- Y54G11A.7: (larva Ce, in situ reporter) PMID:15338614; (adult Ce, in situ reporter) PMID:15338614
- hsp-4: (L4 larva Ce, in situ reporter) PMID:16741121; (L1 larva Ce, in situ reporter) PMID:16741121; 6 more
- ebp-1: (Nematoda Life Stage, in situ reporter) PMID:21307258; (Nematoda Life Stage, expression assay) PMID:37586371; 1 more
- csnk-1: (Nematoda Life Stage, immunohistochemistry) PMID:18694560; (Nematoda Life Stage, in situ reporter) PMID:18694560
- rpl-12: (adult Ce, in situ reporter) PMID:15338614; (larva Ce, in situ reporter) PMID:15338614
- him-18: (Nematoda Life Stage, immunohistochemistry) PMID:19936019
- R151.10: (Nematoda Life Stage, in situ reporter) PMID:21611156
- mev-1: (adult Ce, western) PMID:16893561
- sna-2: (Nematoda Life Stage, expression assay) PMID:35736244
- nspd-9: (adult Ce, in situ reporter) PMID:15338614; (larva Ce, in situ reporter) PMID:15338614
- exos-1 (Exosome complex component CSL4 homolog): (larva Ce, in situ reporter) PMID:15338614; (Nematoda Life Stage, in situ reporter) PMID:34365510; 1 more
- sre-26: (adult Ce, in situ reporter) PMID:15338614; (larva Ce, in situ reporter) PMID:15338614
- acl-14: (larva Ce, in situ reporter) PMID:15338614; (adult Ce, in situ reporter) PMID:15338614
- paqr-3: (embryo Ce, in situ reporter) PMID:21712952; (L1 larva Ce, in situ reporter) PMID:21712952; 4 more
- lin-25: (Nematoda Life Stage, immunohistochemistry) PMID:9806929; (larva Ce, immunohistochemistry) PMID:9806929
- nsun-1: (L1 larva Ce, in situ reporter) PMID:11997343; (embryo Ce, in situ reporter) PMID:11997343; 4 more
- set-17: (L4 larva Ce, in situ reporter) PMID:11997343; (Nematoda Life Stage, in situ reporter) PMID:29702639; 5 more
- Y32G9A.13: (adult Ce, in situ reporter) PMID:15338614; (larva Ce, in situ reporter) PMID:15338614
- cyy-1: (Nematoda Life Stage, in situ reporter) PMID:20510931
- daf-6: (L4 larva Ce, in situ reporter) PMID:15935778; (L2 larva Ce, in situ reporter) PMID:15935778; 4 more
- C27C12.4: (larva Ce, in situ reporter) PMID:15338614; (adult Ce, in situ reporter) PMID:15338614
- F46C5.6: (L1 larva Ce, in situ reporter) PMID:11997343; (L2 larva Ce, in situ reporter) PMID:11997343; 4 more
- sng-1: (L3 larva Ce, in situ reporter) PMID:21689733; (L4 larva Ce, in situ reporter) PMID:21689733; 7 more
- pmp-1: (adult Ce, in situ reporter) PMID:15338614; (larva Ce, in situ reporter) PMID:15338614
- srt-68: (larva Ce, in situ reporter) PMID:15338614
- cgr-1: (embryo Ce, in situ reporter) PMID:16219793; (L2 larva Ce, in situ reporter) PMID:16219793; 5 more
- unc-68 (Ryanodine receptor): (3-fold embryo Ce, in situ reporter) PMID:9730981; (postembryonic Ce, in situ reporter) PMID:9730981; 14 more
- hil-3: (all stages Ce, immunohistochemistry) PMID:11245572; (embryo Ce, RNA in situ) PMID:7607073; 1 more
- coh-3: (Nematoda Life Stage, immunohistochemistry) PMID:25171895
- mir-47: (embryo Ce, northern) PMID:12672692; (L3 larva Ce, northern) PMID:12672692; 10 more
- mes-3: (adult Ce, RNA in situ) PMID:16854972; (Nematoda Life Stage, immunohistochemistry) PMID:11729149; 3 more
- clec-223: (adult Ce, RNA in situ) PMID:16854972
- nlp-12: (Nematoda Life Stage, in situ reporter) PMID:31735664; (L3 larva Ce, RT-PCR) PMID:16600246; 7 more
- srh-18: (larva Ce, in situ reporter) PMID:15338614
- sorb-1: (Nematoda Life Stage, in situ reporter) PMID:28978740
- smg-8: (Nematoda Life Stage, in situ reporter) PMID:21611156
- C27D8.4: (L2 larva Ce, in situ reporter) PMID:17244357; (L1 larva Ce, in situ reporter) PMID:17244357; 4 more
- lir-3 (Transcription factor lir-3): (Nematoda Life Stage, in situ reporter) PMID:22901814; (Nematoda Life Stage, immunohistochemistry) PMID:28306505
- tbp-1: (Nematoda Life Stage, in situ reporter) PMID:30567997
- atg-2: (adult Ce, in situ reporter) PMID:15338614; (larva Ce, in situ reporter) PMID:15338614
- vps-35: (L3 larva Ce, in situ reporter) PMID:16571624; (Nematoda Life Stage, in situ reporter) PMID:16571624; 5 more
- oig-4: (Nematoda Life Stage, in situ reporter) PMID:21252855
- srp-9 (pseudo): (larva Ce, in situ reporter) PMID:15338614
- C53B4.3: (Nematoda Life Stage, in situ reporter) PMID:21611156
- T26E3.4: (larva Ce, in situ reporter) PMID:15338614; (adult Ce, in situ reporter) PMID:15338614
- let-70: (Nematoda Life Stage, in situ reporter) PMID:26952214; (L1 larva Ce, in situ reporter) PMID:8670823; 8 more
- ttc-7: (adult Ce, in situ reporter) PMID:15338614; (larva Ce, in situ reporter) PMID:15338614
- mig-5: (L4 larva Ce, in situ reporter) PMID:16899238; (L1 larva Ce, in situ reporter) PMID:16899238; 6 more
- his-67: (Nematoda Life Stage, immunohistochemistry) PMID:33087356
- trpp-11: (Nematoda Life Stage, in situ reporter) PMID:21611156
- tag-321: (Nematoda Life Stage, in situ reporter) PMID:21611156
- K07B1.4: (adult Ce, in situ reporter) PMID:15338614; (larva Ce, in situ reporter) PMID:15338614
- frm-2 (Moesin/ezrin/radixin homolog 1): (larva Ce, in situ reporter) PMID:15338614; (adult Ce, in situ reporter) PMID:15338614; 1 more
- ufd-1: (Nematoda Life Stage, in situ reporter) PMID:18728180
- erfa-3: (adult Ce, in situ reporter) PMID:15338614; (larva Ce, in situ reporter) PMID:15338614
- hsb-1: (adult Ce, in situ reporter) PMID:15338614
- M04F3.4: (adult Ce, in situ reporter) PMID:15338614
- nlp-2: (L4-adult molt Ce, RT-PCR) PMID:32555288; (L3-L4 molt Ce, RT-PCR) PMID:32555288
- sgt-1: (larva Ce, in situ reporter) PMID:15338614; (adult Ce, in situ reporter) PMID:15338614
- srw-138: (larva Ce, in situ reporter) PMID:15338614
- mir-42: (elongating embryo Ce, in situ reporter) PMID:18981266; (L2 larva Ce, RT-PCR) PMID:23599497; 29 more
- hil-1: (fully-elongated embryo Ce, immunohistochemistry) PMID:12082149; (L1 larva Ce, immunohistochemistry) PMID:12082149; 11 more
- lpr-1: (comma embryo Ce, in situ reporter) PMID:19269285; (2-fold embryo Ce, in situ reporter) PMID:19269285; 9 more
- mcm-7: (adult Ce, in situ reporter) PMID:15338614; (Nematoda Life Stage, expression assay) PMID:35192608; 1 more
- col-38: (Nematoda Life Stage, in situ reporter) PMID:24569038; (L4 larva Ce, in situ reporter) PMID:24569038; 3 more
- mir-355: (elongating embryo Ce, in situ reporter) PMID:18981266; (fully-elongated embryo Ce, in situ reporter) PMID:18981266; 5 more
- cgh-1: (adult Ce, immunohistochemistry) PMID:11546739; (adult Ce, northern) PMID:11546739; 14 more
- nhr-213: (L3 larva Ce, in situ reporter) PMID:17244357; (adult Ce, in situ reporter) PMID:17244357; 4 more
- erg-28: (Nematoda Life Stage, in situ reporter) PMID:28168949
- pgp-11: (adult Ce, in situ reporter) PMID:15338614; (larva Ce, in situ reporter) PMID:15338614
- mir-252: (L3 larva Ce, in situ reporter) PMID:18981266; (L1 larva Ce, in situ reporter) PMID:18981266; 15 more
- rnf-113: (L2 larva Ce, in situ reporter) PMID:17244357; (L3 larva Ce, in situ reporter) PMID:17244357; 8 more
- eea-1: (Nematoda Life Stage, in situ reporter) PMID:11927551
- fkb-5: (L1 larva Ce, RT-PCR) PMID:17339317; (L4 larva Ce, in situ reporter) PMID:17339317; 13 more
- syx-7: (Nematoda Life Stage, in situ reporter) PMID:18434599
- attf-4: (Nematoda Life Stage, in situ reporter) PMID:22901814; (Nematoda Life Stage, in situ reporter) PMID:23586691; 1 more
- brc-2: (Nematoda Life Stage, immunohistochemistry) PMID:15798199
- srp-2: (L2 larva Ce, in situ reporter) PMID:14739286; (adult Ce, in situ reporter) PMID:15338614; 12 more
- pnp-1: (larva Ce, in situ reporter) PMID:15338614; (adult Ce, in situ reporter) PMID:15338614
- twk-1: (Nematoda Life Stage, in situ reporter) PMID:21611156
- sra-11: (larva Ce, in situ reporter) PMID:15338614; (adult Ce, in situ reporter) PMID:15338614; 1 more
- dnpp-1: (L1 larva Ce, in situ reporter) PMID:11997343; (Nematoda Life Stage, in situ reporter) PMID:23427264; 8 more
- ragc-1: (larva Ce, in situ reporter) PMID:15338614; (adult Ce, in situ reporter) PMID:15338614
- rnp-4: (L2 larva Ce, in situ reporter) PMID:14706697; (Nematoda Life Stage, in situ reporter) PMID:14706697; 5 more
- egl-26: (L4 larva Ce, in situ reporter) PMID:11784109; (L4 larva Ce, in situ reporter) PMID:15749820; 3 more
- K04G2.9: (Nematoda Life Stage, in situ reporter) PMID:21611156
- dyci-1: (Nematoda Life Stage, in situ reporter) PMID:25778918
- rcan-1: (adult Ce, in situ reporter) PMID:12684004; (embryo Ce, in situ reporter) PMID:12684004; 4 more
- F21D5.9: (embryo Ce, in situ reporter) PMID:15375261; (Nematoda Life Stage, in situ reporter) PMID:22901814
- flcn-1: (Nematoda Life Stage, in situ reporter) PMID:30138370; (L1 larva Ce, in situ reporter) PMID:23566034; 4 more
- rpl-34: (adult Ce, in situ reporter) PMID:15338614; (larva Ce, in situ reporter) PMID:15338614
- pfn-2: (adult Ce, immunohistochemistry) PMID:16317718; (larva Ce, in situ reporter) PMID:15338614; 3 more
- srab-12: (adult Ce, in situ reporter) PMID:15338614; (larva Ce, in situ reporter) PMID:15338614
- zig-5: (adult Ce, in situ reporter) PMID:15338614; (larva Ce, in situ reporter) PMID:15338614; 1 more
- clh-5: (adult Ce, in situ reporter) PMID:15338614; (larva Ce, in situ reporter) PMID:15338614
- trx-3: (adult Ce, in situ reporter) PMID:15338614; (Nematoda Life Stage, in situ reporter) PMID:24316195; 1 more
- exc-7 (RRM domain-containing protein): (Nematoda Life Stage, in situ reporter) PMID:10403820; (embryo Ce, in situ reporter) PMID:12679103; 5 more
- egg-2: (Nematoda Life Stage, in situ reporter) PMID:16360684
- ceh-83: (adult Ce, in situ reporter) PMID:17244357; (L2 larva Ce, in situ reporter) PMID:17244357; 4 more
- oac-59: (L3 larva Ce, in situ reporter) PMID:21740898; (L4 larva Ce, in situ reporter) PMID:21740898; 4 more
- prx-5: (Nematoda Life Stage, in situ reporter) PMID:24086720; (all stages Ce, in situ reporter) PMID:24086720
- Y61A9LA.10: (larva Ce, in situ reporter) PMID:15338614
- exl-1: (Nematoda Life Stage, in situ reporter) PMID:16737711; (Nematoda Life Stage, in situ reporter) PMID:14684823
- hmp-1: (Nematoda Life Stage, expression assay) PMID:30799241; (embryo Ce, immunohistochemistry) PMID:9531567; 4 more
- fax-1: (L4 larva Ce, immunohistochemistry) PMID:16183052; (L2 larva Ce, in situ reporter) PMID:17244357; 21 more
- dop-6: (adult Ce, in situ reporter) PMID:15338614; (larva Ce, in situ reporter) PMID:15338614
- lmp-2: (Nematoda Life Stage, in situ reporter) PMID:27810910
- jac-1: (Nematoda Life Stage, in situ reporter) PMID:25938815; (embryo Ce, in situ reporter) PMID:12847081; 4 more
- tre-5: (adult Ce, in situ reporter) PMID:15338614; (larva Ce, in situ reporter) PMID:15338614
- spe-8: (Nematoda Life Stage, in situ reporter) PMID:25022984
- spt-16: (Nematoda Life Stage, in situ reporter) PMID:31775035
- ggtb-1: (larva Ce, in situ reporter) PMID:15338614; (adult Ce, in situ reporter) PMID:15338614
- tba-6: (adult Ce, RNA in situ) PMID:12167287; (L1 larva Ce, RNA in situ) PMID:12167287; 6 more
- grl-13: (larva Ce, in situ reporter) PMID:15338614
- acbp-1: (L1 larva Ce, RT-PCR) PMID:21539519; (L4 larva Ce, RT-PCR) PMID:21539519
- epg-2: (Nematoda Life Stage, immunohistochemistry) PMID:20550938
- sup-9: (L1 larva Ce, in situ reporter) PMID:14534247; (Nematoda Life Stage, immunohistochemistry) PMID:14534247; 6 more
- ric-7 (CRAL-TRIO domain-containing protein;DUF1336 domain-containing protein;uncharacterized protein): (Nematoda Life Stage, in situ reporter) PMID:24631238; (Nematoda Life Stage, in situ reporter) PMID:22275875
- emre-1: (Nematoda Life Stage, in situ reporter) PMID:21611156; (larva Ce, in situ reporter) PMID:15338614; 3 more
- cul-1: (gastrulating embryo Ce, RNA in situ) PMID:7607073; (blastula embryo Ce, RNA in situ) PMID:7607073; 2 more
- unc-16: (Nematoda Life Stage, immunohistochemistry) PMID:23633144; (Nematoda Life Stage, in situ reporter) PMID:11738026
- cup-2: (Nematoda Life Stage, in situ reporter) PMID:21722281; (Nematoda Life Stage, in situ reporter) PMID:19509052; 1 more
- sup-17: (Nematoda Life Stage, expression assay) PMID:28068334
- unc-42: (adult Ce, in situ reporter) PMID:17244357; (L1 larva Ce, in situ reporter) PMID:17244357; 9 more
- hlh-34: (adult Ce, in situ reporter) PMID:15338614; (larva Ce, in situ reporter) PMID:15338614
- adh-1: (Nematoda Life Stage, expression assay) PMID:36805847
- F53E4.1: (larva Ce, in situ reporter) PMID:15338614; (adult Ce, in situ reporter) PMID:15338614
- R13H4.5: (L4 larva Ce, in situ reporter) PMID:11997343; (embryo Ce, in situ reporter) PMID:11997343; 4 more
- Y61A9LA.1: (L1 larva Ce, in situ reporter) PMID:11997343; (L2 larva Ce, in situ reporter) PMID:11997343; 2 more
- tomm-70: (Nematoda Life Stage, in situ reporter) PMID:23727266
- cdk-11.2: (Nematoda Life Stage, in situ reporter) PMID:29886128
- C46F11.5: (L3 larva Ce, in situ reporter) PMID:11997343; (L4 larva Ce, in situ reporter) PMID:11997343; 1 more
- gpa-10: (larva Ce, in situ reporter) PMID:15338614; (adult Ce, in situ reporter) PMID:15338614
- mab-10: (L3 larva Ce, RNA in situ) PMID:21862562; (L1 larva Ce, RNA in situ) PMID:21862562; 2 more
- ets-5 (ETS domain-containing protein;ETS domain-containing transcription factor ets-5): (adult Ce, in situ reporter) PMID:11175356; (adult Ce, in situ reporter) PMID:17244357; 11 more
- fce-1: (larva Ce, in situ reporter) PMID:15338614; (adult Ce, in situ reporter) PMID:15338614
- C56G2.4: (adult Ce, in situ reporter) PMID:15338614; (larva Ce, in situ reporter) PMID:15338614
- ceh-48: (larva Ce, in situ reporter) PMID:15338614; (L3 larva Ce, in situ reporter) PMID:17244357; 5 more
- cpin-1: (L3 larva Ce, RT-PCR) PMID:15664654; (L1 larva Ce, RT-PCR) PMID:15664654; 4 more
- srab-3: (larva Ce, in situ reporter) PMID:15338614; (adult Ce, in situ reporter) PMID:15338614
- jph-1: (Nematoda Life Stage, in situ reporter) PMID:33850152; (Nematoda Life Stage, in situ reporter) PMID:15574824
- R04B5.5: (1.5-fold embryo Ce, in situ reporter) PMID:17848203; (L4 larva Ce, in situ reporter) PMID:17848203; 8 more

Structure: C. elegans anatomical entity
An anatomical entity of the nematode Caenorhabditis elegans.
Identifier: WBbt:0000100
Child terms with annotated genes: Cell (4923); Functional system (5725); Anatomy (5205); Nucleus (8)
